# TE11

Organism: Homo sapiens
Source: Harmonizome dataset CCLE Cell Line Gene Mutation Profiles
Set type: cell line
Association: gene-cell line associations by mutation of gene in cell line
Measurement: gene mutation by hybrid capture sequencing

A immortal human esophagus-derived cell line cell that has the characteristics: Human cell line derived from esophageal cancer. Moderately differentiated squamous cell carcinoma. TKG0262(Deposited from Tohoku Univ.). (Cell Line Ontology, CLO_0051373)

Genes (80):
AAK1, ADAM28, ADGRB3, ADGRG4, AKAP12, AKAP9, ALPK1, ATM, AURKC, BCR, CACNB2, CARD10, CDC42BPB, CDK11B, CEP43, CHD1, CLTCL1, CNTN5, CNTN6, CREB3L2, CTNNA2, CYLD, DACH1, EIF2AK3, EPHA6,
FBXW7, FLI1, FLNC, GRIA3, HDAC6, HIF1A, HNF1A, HSP90B1, ILK, ITPR2, KALRN, KAT6B, KLK7, LAMA1, LATS2, MAML3, MAP3K7, MAPKAPK3, MARK1, MPPED2, MYH10, NCAM1, NFIA, NFKBIA, NOTCH1,
NOTCH4, NR1H2, NUP133, OXSR1, PAX3, PDE4DIP, PIK3C2G, PIP5K1B, PRKDC, RAPGEF2, RGL1, RPS6KB1, SCRIB, SHC1, SNX19, STAC2, STK31, STK39, TEC, TGFB2, TLK1, TLX3, TMEM123, TP63, TRIM42,
TRPS1, TTN, VEGFC, XPC, ZFYVE9
